Disease: polycystic kidney disease 8
Species: Xenopus laevis
Database: Alliance of Genome Resources disease annotations
Description: An autosomal dominant polycystic kidney disease that is characterized by enlarged kidneys, arterial hypertension, and kidney failure and that has material basis in heterozygous mutation in the NEK8 gene on chromosome 17q11.
Identifier: DOID:0051081
Synonyms: PKD8
Parent terms: is a autosomal dominant polycystic kidney disease
Evidence codes: IEA electronic annotation

Associated genes (1):
- nek8.S (NIMA-related kinase 8 S homeolog): implicated via orthology, IEA based on NEK8 (Hsa)
